Organism: Homo sapiens
Source: Orphanet rare diseases and associated genes

Associated genes (1):
- CLDN10 (claudin 10): disease-causing germline mutation(s), PMID:28674042

Disease: Hypohidrosis-electrolyte imbalance-lacrimal gland dysfunction-ichthyosis-xerostomia syndrome
A rare genetic disease characterized by abnormalities in renal ion transport, ectodermal gland homeostasis, and epidermal integrity, resulting in generalized hypohidrosis, heat intolerance, salt-losing nephropathy, electrolyte imbalance, lacrimal gland dysfunction, ichthyosis, and xerostomia. Development of nephrolithiasis and severe enamel wear have also been described. Laboratory findings include hypermagnesemia, hypokalemia, hypercalcemia, and hypocalciuria.
Identifier: ORPHA:528105
Parent terms: is a Genetic renal tubular disease; is a Congenital alacrima; is a Rare renal tubular disease; is a Rare disorder potentially indicated for kidney transplant
